FOXF2
Homo sapiens, Enrichr library BioPlex 2017

Set type: proteins that physically interact with the named protein or belong to its complex
Resource: http://bioplex.hms.harvard.edu/

Genes (11):
- ADAM30 (ADAM metallopeptidase domain 30)
- ANTXR1 (ANTXR cell adhesion molecule 1)
- CCNJL (cyclin J like)
- CRYBA4 (crystallin beta A4)
- LRP1 (LDL receptor related protein 1)
- MLST8 (MTOR associated protein MLST8)
- P4HA2 (prolyl 4-hydroxylase subunit alpha 2)
- PRG2 (proteoglycan 2, pro eosinophil major basic protein)
- PROZ (protein Z, vitamin K dependent plasma glycoprotein)
- SDF4 (stromal cell derived factor 4)
- THBS2 (thrombospondin 2)
